Organism: Caenorhabditis elegans
Source: WormEnrichr library WikiPathways 2018
Set type: genes taking part in a curated pathway

Genes (12):
- dgk-1 (Diacylglycerol kinase)
- egl-30 (Guanine nucleotide-binding protein subunit alpha)
- acy-1 (adenylate cyclase)
- egl-8 (1-phosphatidylinositol 4,5-bisphosphate phosphodiesterase;1-phosphatidylinositol 4,5-bisphosphate phosphodiesterase beta egl-8;Phosphoinositide phospholipase C)
- ser-4 (G-protein coupled receptors family 1 profile domain-containing protein)
- dop-1 (Dopamine receptor 1)
- pkc-1 (Protein kinase C;Protein kinase C-like 1B)
- gbb-1 (G-protein coupled receptors family 3 profile domain-containing protein;Gamma-aminobutyric acid type B receptor subunit 1)
- kin-2 (cAMP-dependent protein kinase regulatory subunit)
- goa-1 (Guanine nucleotide-binding protein G(o) subunit alpha)
- unc-13 (Phorbol ester/diacylglycerol-binding protein unc-13;Protein kinase C)
- gsa-1 (Guanine nucleotide-binding protein G(s) subunit alpha)

Gene list: Neurotransm. release in cholinergic motor neurons WP1401
